Organism: Drosophila melanogaster
Source: Gene Ontology annotations
Aspect: cellular component
Evidence codes: IBA biological aspect of ancestor; IDA direct assay; ISS sequence or structural similarity

Genes annotated directly (5):
- DCTN1-p150 (Dynactin 1, p150 subunit): colocalizes with, IDA PMID:16107559
- Lis-1 (Lissencephaly-1): colocalizes with, IDA PMID:16107559
- mars (mars): is active in, IBA
- nudE (nudE): located in, ISS
- vih (vihar): colocalizes with, IDA PMID:15458643

GO term: spindle pole centrosome
A centrosome from which one pole of a mitotic or meiotic spindle is organized.
Identifier: GO:0031616
Parent terms: is a centrosome; part of spindle pole
